# syndromic microphthalmia 13

Organism: Saccharomyces cerevisiae S288C
Source: Alliance of Genome Resources disease annotations
Evidence codes: IEA electronic annotation

A syndromic microphthalmia characterized by colobomatous microphthalmia, microcephaly, short stature, and psychomotor retardation that has material basis in mutation in the HMGB3 gene on chromosome Xq28.

Associated genes (2):
- ABF2 (DNA-binding protein ABF2): implicated via orthology, IEA based on HMGB3 (Hsa)
- NHP6A (high-mobility group nucleosome-binding protein): implicated via orthology, IEA based on HMGB3 (Hsa)

Identifier: DOID:0111811
Synonyms: colobomatous microphthalmia with microcephaly, short stature, and psychomotor retardation; MAINE MICROPHTHALMOS; MCOPS13; X-linked colobomatous microphthalmia-microcephaly-intellectual disability-short stature syndrome
Parent terms: is a X-linked monogenic disease; is a syndromic microphthalmia; is a microcephaly
